larval PTTH neuron of pars lateralis
Drosophila melanogaster, Alliance of Genome Resources curated wild-type expression

Larval neurosecretory neuron that secretes prothoracicotropic hormone (PTTH) and innervates the prothoracic gland (Siegmund and Korge, 2001; McBrayer et al., 2007). It has its soma in the cortex of the lateral protocerebrum (Siegmund and Korge, 2001). It runs along the anterior brain at the cortex/neuropil interface, forming dendritic collaterals, before traversing the midline and entering the contralateral nervus corporis cardiaci to reach the ring gland (Siegmund and Korge, 2001; Huckesfeld et al., 2021). Its peptide release sites are found in the corpus cardiacum and the prothoracic gland (Siegmund and Korge, 2001; Huckesfeld et al., 2021). It expresses corazonin receptor and has close contact with corazonin neurons in the prothoracic gland (Imura et al., 2020). There are two of these cells per hemisphere (Siegmund and Korge, 2001).

Identifier: FBbt:00007457
Synonyms: larval l-NSC PTTH; larval prothoracic gland innervating neurosecretory neuron of the lateral protocerebrum; PG neuron; PG-LP; prothoracic gland innervating neuron PG-LP
Parent terms: is a prothoracic gland innervating neuron; is a embryonic/larval corpus cardiacum innervating neuron; is a larval neurosecretory cell of pars lateralis

Genes expressed here (8):
- AstA-R1 (Allatostatin A receptor 1): (prepupal stage, in situ reporter) PMID:30799245; (larval stage, in situ reporter) PMID:30799245; 1 more
- CenB1A (Centaurin beta 1A): (larval stage, in situ reporter) PMID:11223816
- ctrip (circadian trip): (third instar larval stage, in situ reporter) PMID:21552260
- gce (germ cell-expressed bHLH-PAS): (wandering third instar larval stage, in situ reporter) PMID:28522854
- l(2)Mai179: (larval stage, in situ reporter) PMID:11223816
- Met (Methoprene-tolerant): (wandering third instar larval stage, in situ reporter) PMID:28522854
- Mi-2 (Mi-2): (wandering third instar larval stage, in situ reporter) PMID:24009394
- Ptth (Prothoracicotropic hormone): (wandering third instar larval stage, immunohistochemistry) PMID:24009394; (early third instar larval stage, immunohistochemistry) PMID:24009394; 6 more
